# PKR Inhibitor, Negative Control

Organism: Homo sapiens
Source: DSigDB
Evidence: kinase inhibitor profiling, RBC panel

Targets (7):
- PIM3 (Pim-3 proto-oncogene, serine/threonine kinase): 14.47% of control activity at 0.5uM
- LRRK2 (leucine rich repeat kinase 2): 10.97% of control activity at 0.5uM
- RAF1 (Raf-1 proto-oncogene, serine/threonine kinase): 6.93% of control activity at 0.5uM
- HASPIN (histone H3 associated protein kinase): 8.65% of control activity at 0.5uM
- MAP4K4 (mitogen-activated protein kinase kinase kinase kinase 4): 4.48% of control activity at 0.5uM
- BRAF (B-Raf proto-oncogene, serine/threonine kinase): 10.19% of control activity at 0.5uM
- AURKB (aurora kinase B): 9.19% of control activity at 0.5uM
